# synaptic vesicle budding from endosome

Organism: Gallus gallus
Source: Gene Ontology annotations
Aspect: biological process
Evidence codes: IBA biological aspect of ancestor; IEA electronic annotation

Budding of synaptic vesicles during the formation of constitutive recycling vesicles from early endosomes.

Genes annotated directly (2):
- AP3D1 (adaptor related protein complex 3 delta 1 subunit): involved in, IBA; IEA
- A0A8V0ZNI0: involved in, IEA

Identifier: GO:0016182
Synonyms: synaptic vesicle budding involved in synaptic vesicle exocytosis
Parent terms: is a intracellular transport; is a synaptic vesicle budding; is a vesicle-mediated transport in synapse; part of synaptic vesicle recycling via endosome
